GO term: ganglioside catabolic process
Species: Mus musculus
Database: Gene Ontology annotations
Description: The chemical reactions and pathways resulting in the breakdown of ganglioside, a ceramide oligosaccharide carrying, in addition to other sugar residues, one or more sialic residues.
Identifier: GO:0006689
Synonyms: ganglioside breakdown; ganglioside catabolism; ganglioside degradation
Parent terms: is a ganglioside metabolic process; is a glycosphingolipid catabolic process; is a ceramide catabolic process
Aspect: biological process
Evidence codes: IBA biological aspect of ancestor; IDA direct assay; IEA electronic annotation; IMP mutant phenotype; ISO sequence orthology; ISS sequence or structural similarity

Genes annotated directly (10):
- Arsa (arylsulfatase A): involved in, ISO
- Glb1 (galactosidase, beta 1): involved in, IMP PMID:31720227; IEA; ISO
- Gm2a (GM2 ganglioside activator protein): acts upstream of or within, IMP (occurs in brain) PMID:9223328 | involved in, IEA; IBA; ISO
- Hexa (hexosaminidase A): acts upstream of or within, IMP (occurs in brain) PMID:7937929; IMP (occurs in brain) PMID:8789434; IMP (occurs in brain) PMID:9223328; IMP (occurs in epididymis) PMID:9645704 | involved in, ISS; IBA; IEA; ISO
- Hexb (hexosaminidase B): acts upstream of or within, IMP (occurs in brain) PMID:10021458; IMP (occurs in CNS neuron (sensu Vertebrata); occurs in cerebral cortex) PMID:12657883; IMP (occurs in CNS neuron (sensu Vertebrata); occurs in hippocampus) PMID:12657883; IMP (occurs in cerebral cortex) PMID:12756243; 12 more | involved in, ISS; IBA; IEA; ISO
- Neu1 (neuraminidase 1): involved in, IBA
- Neu2 (neuraminidase 2): involved in, IDA PMID:10713120; ISS; IBA; IEA; 1 more
- Neu3 (neuraminidase 3): involved in, IDA PMID:11696012; IDA PMID:14970224; IDA PMID:17708748; ISS; 3 more
- Neu4 (sialidase 4): involved in, IDA PMID:19506080; ISS; IBA; IEA; 1 more
- Psap (prosaposin): involved in, ISO
